Organism: Drosophila melanogaster
Source: Gene Ontology annotations
Aspect: molecular function
Evidence codes: NAS non-traceable author statement

Genes annotated directly (1):
- 5-HT2A: enables, NAS PMID:11282322

GO term: Gq/11-coupled serotonin receptor activity
Combining with serotonin and transmitting the signal across the membrane by activation of the Gq/11 subunit of an associated cytoplasmic heterotrimeric G protein complex. The Gq/11 subunit subsequently activates phospholipase C and results in an increase in inositol triphosphate (IP3) levels.
Identifier: GO:0001587
Synonyms: serotonin receptor activity, coupled via Gq/11
Parent terms: is a G protein-coupled serotonin receptor activity
